Set: vamp2
Organism: Homo sapiens
Source: Harmonizome dataset GeneRIF Biological Term Annotations
Set type: biological term
Association: gene-biological term associations from literature-supported statements describing functions of genes
Measurement: association by literature curation
vesicle-associated membrane protein 2 (synaptobrevin 2). The protein encoded by this gene is a member of the vesicle-associated membrane protein (VAMP)/synaptobrevin family. Synaptobrevins/VAMPs, syntaxins, and the 25-kD synaptosomal-associated protein SNAP25 are the main components of a protein complex involved in the docking and/or fusion of synaptic vesicles with the presynaptic membrane. This gene is thought to participate in neurotransmitter release at a step between docking and fusion. The protein forms a stable complex with syntaxin, synaptosomal-associated protein, 25 kD, and synaptotagmin. It also forms a distinct complex with synaptophysin. It is a likely candidate gene for familial infantile myasthenia (FIMG) because of its map location and because it encodes a synaptic vesicle protein of the type that has been implicated in the pathogenesis of FIMG. [provided by RefSeq, Jul 2008] (NCBI Entrez Gene Database, 6844)

Genes (19):
SLC12A3, PRKD3, WDFY2, MIR206, SYP, PICALM, WNK4, ITGA5, SNAP25, ITGB1, SNAP23, VAMP2, PRKCZ, VAMP8, SYT11, NEWENTRY, VAMP7, STX1A, VAMP3
